Organism: Mus musculus
Source: MSigDB 2026.2.Mm, Mammalian Phenotype Ontology

Members (6):
Cav1, Cyp2c23, Dcbld2, Foxf1, Id1, Pald1

Set: MP_ABNORMAL_LUNG_ENDOTHELIAL_CELL_PROLIFERATION
altered ability of an endothelial cell in the pulmonary vasculature to undergo expansion by cell division
Exact source: MP:0011138
